Organism: Homo sapiens
Source: Harmonizome dataset GeneSigDB Published Gene Signatures
Set type: PubMedID
Association: gene-PubMedID associations by PubMedID of publication reporting gene signature
Measurement: association by data aggregation

Genes (21):
HDAC2, HDAC8, HDAC1, HDAC4, RBBP7, SIRT1, SIRT5, SIRT4, HDAC11, RBBP4, HDAC6, HDAC10, SIRT3, SIRT7, HDAC3, SIRT6, HDAC9, SIRT2, HDAC5, KMT2A, SIN3A

Gene list: 16121216-TableS1
Study: PMID:16121216
Link: http://genesigdb.org/genesigdb/signaturedetail.jsp?signatureId=16121216-TableS1
